Organism: Homo sapiens
Source: miEAA, TAM Function precursor

microRNAs (6):
hsa-mir-133a-1, hsa-mir-133a-2, hsa-mir-133b, hsa-mir-146a, hsa-mir-149, hsa-mir-381

microRNA set: Toll-Like Receptor Signaling Pathway
